Organism: Homo sapiens
Source: ChEA3 tissue library, other lower GI
Content: genes co-expressed with the factor in samples of this tissue

Co-expressed genes (300):
DDX42, SNX1, ELP1, EWSR1, JAK1, CUL4A, WDR11, ERLIN1, PARP6, HERC2P2, INTS3, ZNF436, POGZ, ADNP, ACIN1, ATXN1L, CDC16, WASH5P, HNRNPA1, NEK9, DDX5, TUB, SP1, TARBP1, HARS2,
COPB2, RBM5, OGT, PHC1, TSC22D1, MSL1, NUP160, UBP1, OXSR1, SF3B1, PAN2, GTF2I, AHSA2P, DCAF8, MAT2A, TSC1, ECPAS, FAN1, GOLGA8A, ZNF514, SEPTIN2, WDR27, KDM3B, UBR7, MCMBP,
ZC3H11A, DHX9, CASC3, KLHL12, HBP1, PCF11, LRIG1, MARF1, ADAR, RBM33, NPIPA1, SMARCA2, PDE8A, NPEPPS, WDR48, DDX47, ZBTB40, ZNF266, RBL2, NSUN2, MKRN1, KHNYN, SRSF5, NR2C2, WAC,
RBBP7, GPRASP1, HNRNPH2, CELF1, POGK, COL4A5, MAPK1, KDM3A, ENTPD4, HIPK1, ZMYND11, LAMB1, ACACA, SUN1, GSPT1, OSBP, CTNND1, ARNT, GPBP1L1, DHX15, AGO4, FBXW2, ZNF318, YEATS2, CDK13,
DYRK1A, PRPF3, KIDINS220, XPO7, ATP2C1, FOXJ3, ABCC5, NUP98, HNRNPC, GABBR1, SLC35E2B, ARHGAP21, EIF4B, TXNIP, STK36, IARS2, HECTD4, ZBTB5, GPR107, PHF10, WDR82, TMEM131, PDIA3, WTAP, PLCG1,
BICRAL, KDM1A, ARHGEF7, TBC1D4, PUM2, OSBPL9, RABEP1, COPB1, RAF1, RYK, EEF1A1, CSDE1, NUP205, EIF4G2, SIN3A, DMTF1, SLC71A2, SEPTIN8, CNOT8, BLTP2, AP1G1, GTF2IP4, CAPRIN1, SACM1L, MCCC2,
MAP2K4, TRIM44, FAM120A, HSPA8, RTL6, PBX2, ZFP62, ITPRID2, ZNF532, ANKRD10, CSTF2T, SAP30L, ASXL1, PPP2CB, ADH5, COG3, SPIN1, SLC71A1, CEP95, HSP90AB1, COPG2, RBM12, KANSL2, PAFAH1B1, SRSF6,
UBE4A, MED14, FAM111A, SRRM2, CPSF7, HTATSF1, GRSF1, RALGAPB, ZSCAN26, POLR2B, GOLGA5, ACAD11, SOCS7, DENND11, TCF12, PDIA6, RCOR1, PTGR3, CDC23, ZNF767P, SETD2, PPP4R1, RPRD1B, ATG16L1, CEP192,
CUL3, NUP133, SEC24C, TP53BP1, MAPK14, KIAA0232, ARHGEF11, SPAG9, ZC3H7A, ZSCAN29, TPP2, TMEM248, SMAD4, FAM156A, PRDM4, TRPC4AP, TNKS, TFDP1, PDS5A, CTNNB1, EFCAB14, DDX17, WDR19, SETDB1, YWHAQ,
TASOR2, NSD2, KBTBD2, MTMR4, UBR5, FAM20B, ZFYVE9, MTUS1, STAT2, MARCHF6, STX16, SPG11, NFYA, BTBD1, NNT, SLFN11, TBC1D9, HNRNPUL2, OGA, IST1, MED23, HP1BP3, ADGRA3, PDCD6IP, BIVM-ERCC5,
LRPPRC, PIGG, FMNL2, ZNF45, USP24, ANKFY1, RAPGEF2, ICE1, TRAPPC11, RCBTB1, FAM168B, FAM168A, NUP50, XRCC5, OR13E1P, DNAJC13, SP3, ATMIN, MRTFB, WDR33, TNKS2, PAIP1, RCC2, SEC24B, DCAF12,
PHKB, CLTC, KANSL3, ZFAND5, TRIP12, FZD1, MAP3K7, INTS14, GART, MTOR, RP13-685P2.7, UBE2CP2, HNRNPK, MEX3C, PPP6R3, RAB11FIP1P1, ZBTB1, RAD21, PPP4R3A, TRANK1, CDC42SE1, UBQLN1, RGL1, SLC9D1, RASA1

Transcription factor: ZNF740 (zinc finger protein 740)
